GO term: mitotic sister chromatid separation
Species: Rattus norvegicus
Database: Gene Ontology annotations
Description: The process in which sister chromatids are physically detached from each other during mitosis.
Identifier: GO:0051306
Synonyms: mitotic sister chromatid resolution; sister chromatid separation during mitosis
Parent terms: is a chromosome separation; is a mitotic cell cycle process; part of mitotic sister chromatid segregation
Aspect: biological process
Evidence codes: IBA biological aspect of ancestor; IEA electronic annotation; ISO sequence orthology; ISS sequence or structural similarity

Genes annotated directly (4):
- Dis3l2 (DIS3-like 3'-5' exoribonuclease 2): involved in, IEA; ISO
- Ncaph2 (non-SMC condensin II complex, subunit H2): involved in, IBA; ISO
- Ppp2r1a (protein phosphatase 2 scaffold subunit A alpha): acts upstream of or within, ISO
- Tex14 (testis expressed 14, intercellular bridge forming factor): involved in, IEA; ISS; IBA; ISO
